# Adams-Oliver syndrome

Organism: Rattus norvegicus
Source: Rat Genome Database disease ontology annotations
Evidence codes: ISO sequence orthology; ISS sequence or structural similarity

A syndrome characterized by defects of the scalp (aplasia cutis congenita), abnormalities of the fingers, toes, arms and legs.

Genes annotated directly (6):
- Notch1 (notch receptor 1): ISO from CTD; ISO from ClinVar PMID:25741868
- Arhgap31 (Rho GTPase activating protein 31): ISO from CTD; ISO from ClinVar PMID:25741868
- Eogt (EGF domain specific O-linked N-acetylglucosamine transferase): ISO from CTD; ISO from ClinVar PMID:25741868
- Dll4 (delta like canonical Notch ligand 4): ISO from CTD; ISO from ClinVar PMID:26299364; ISO PMID:33899511; 1 more
- Dock6 (dedicator of cytokinesis 6): ISO from CTD; ISO from ClinVar PMID:21820096; ISO PMID:25824905
- Rbpj (recombination signal binding protein for immunoglobulin kappa J region): ISO from CTD

Identifier: DOID:0060227
Synonyms: absence defect of limbs, scalp, and skull; AOS; aplasia cutis congenita, congenital heart defect, and frontonasal cysts; aplasia cutis congenita with terminal transverse limb defects; aplasia cutis of the scalp; congenital defect of skull and scalp
Parent terms: is a ectodermal dysplasia; is a syndrome; is a scalp dermatosis; is a Congenital Limb Deformities
Child terms with annotated genes: Adams-Oliver syndrome 3 (1); Adams-Oliver syndrome 1 (1); Adams-Oliver syndrome 2 (2); Adams-Oliver syndrome 4 (1); Adams-Oliver syndrome 5 (1); Adams-Oliver syndrome 6 (1)
